# ethinyl estradiol BOSS

Organism: Homo sapiens
Source: Enrichr library DSigDB
Set type: genes related to a drug: targets, kinase assay hits, perturbation signatures and literature links
Resource: http://tanlab.ucdenver.edu/DSigDB/DSigDBv1.0/

Genes (39):
- CASP1 (caspase 1)
- SHBG (sex hormone binding globulin)
- CYGB (cytoglobin)
- PGR (progesterone receptor)
- PPARD (peroxisome proliferator activated receptor delta)
- CYP1A2 (cytochrome P450 family 1 subfamily A member 2)
- CYP2B6 (cytochrome P450 family 2 subfamily B member 6)
- BBS9 (Bardet-Biedl syndrome 9)
- GGH (gamma-glutamyl hydrolase)
- CYP2C19 (cytochrome P450 family 2 subfamily C member 19)
- NR1I2 (nuclear receptor subfamily 1 group I member 2)
- ESR2 (estrogen receptor 2)
- ESR1 (estrogen receptor 1)
- IDH1 (isocitrate dehydrogenase (NADP(+)) 1)
- SRPX (sushi repeat containing protein X-linked)
- CDT1 (chromatin licensing and DNA replication factor 1)
- CYP2C8 (cytochrome P450 family 2 subfamily C member 8)
- NLRP3 (NLR family pyrin domain containing 3)
- EREG (epiregulin)
- AR (androgen receptor)
- ABCC2 (ATP binding cassette subfamily C member 2)
- NR3C1 (nuclear receptor subfamily 3 group C member 1)
- CYP3A4 (cytochrome P450 family 3 subfamily A member 4)
- TDP1 (tyrosyl-DNA phosphodiesterase 1)
- IGFBP1 (insulin like growth factor binding protein 1)
- CYP2C9 (cytochrome P450 family 2 subfamily C member 9)
- CYP2D6 (cytochrome P450 family 2 subfamily D member 6 (gene/pseudogene))
- KCNQ1 (potassium voltage-gated channel subfamily Q member 1)
- HLP (hyperkeratosis lenticularis perstans)
- F9 (coagulation factor IX)
- CXCL8 (C-X-C motif chemokine ligand 8)
- HSPB1 (heat shock protein family B (small) member 1)
- DSG1 (desmoglein 1)
- NLRP1 (NLR family pyrin domain containing 1)
- NR1I3 (nuclear receptor subfamily 1 group I member 3)
- AKR1B1 (aldo-keto reductase family 1 member B)
- GMNN (geminin DNA replication inhibitor)
- NR1H4 (nuclear receptor subfamily 1 group H member 4)
- INS (insulin)
